# GOBP_CELLULAR_RESPONSE_TO_VITAMIN

Organism: Homo sapiens
Source: MSigDB 2026.2.Hs, GO biological process

cellular response to vitamin

Members (28):
LEP, BGLAP, FOLR1, SFRP1, CASR, SNAI2, PENK, VDR, MDM2, GAS6, COL1A1, GDAP1, FOLR2, RXRA, KANK2, MIR125B1, NCOA3, PHEX, FGF23, SNW1, FOLR3, CYP27B1, PIM1, CDON, CYP24A1,
POSTN, FES, MN1

Exact source: GO:0071295
